GO term: cartilage development involved in endochondral bone morphogenesis
Species: Rattus norvegicus
Database: Gene Ontology annotations
Description: The process whose specific outcome is the progression of the cartilage that will provide a scaffold for mineralization of endochondral bones.
Identifier: GO:0060351
Parent terms: is a cartilage development; part of endochondral bone morphogenesis
Child terms with annotated genes: chondrocyte differentiation involved in endochondral bone morphogenesis (18); growth plate cartilage development (28)
Aspect: biological process
Evidence codes: IEA electronic annotation; IEP expression pattern; ISO sequence orthology

Genes annotated directly (3):
- Col2a1 (collagen type II alpha 1 chain): acts upstream of or within, ISO | involved in, IEP PMID:12924823
- Trpv4 (transient receptor potential cation channel, subfamily V, member 4): involved in, IEA; ISO
- Ghr (growth hormone receptor): involved in, IEP PMID:15749813

Genes annotated directly: acts upstream of or within, ISO (8):
Cbs, Col1a1, Ext1, Hoxa11, Hoxd11, Hspg2, Shox2, Sik3

Further genes annotated to more specific terms (32):
Comp, Cst5, Tlr4, Smpd3, Rara, Fosl2, Col9a1, Serpinh1, Tsku, Sox9, Poc1a, Thbs3, Gusb, Cer1, Matn1, Nppc, Thbs1, Npr2, Tgfbr2, Mmp13, Ihh, Zmpste24, Col27a1, Atf2, Scube2,
Trip11, Ift80, Axin2, Ctdspl2, Rarg, Stc1, Rarb
